IMP dehydrogenase activity
Candida albicans SC5314, Gene Ontology annotations

Catalysis of the reaction: inosine 5'-phosphate + NAD+ + H2O = xanthosine 5'-phosphate + NADH + H+.

Identifier: GO:0003938
Parent terms: is a oxidoreductase activity, acting on the CH-OH group of donors, NAD or NADP as acceptor
Aspect: molecular function
Evidence codes: IBA biological aspect of ancestor; IEA electronic annotation; IMP mutant phenotype; ISS sequence or structural similarity

Genes annotated directly (1):
- IMH3 (IMP dehydrogenase): enables, IMP PMID:9079920; IEA; ISS PMID:9079920; IBA
